Organism: Homo sapiens
Source: Gene Ontology annotations
Aspect: biological process
Evidence codes: IBA biological aspect of ancestor; IEA electronic annotation; IGI genetic interaction; IMP mutant phenotype; ISS sequence or structural similarity

Genes annotated directly (15):
- CNTNAP2 (contactin associated protein 2): involved in, IMP PMID:18179893; IMP PMID:19896112
- DLG4 (discs large MAGUK scaffold protein 4): involved in, IEA
- FOXP2 (forkhead box P2): involved in, IBA; IEA
- MYH14 (myosin heavy chain 14): involved in, IMP PMID:21480433
- NLGN3 (neuroligin 3): involved in, IMP PMID:12669065
- NLGN4X (neuroligin 4 X-linked): involved in, IMP PMID:12669065; IMP PMID:19726642; ISS PMID:18227507
- NLGN4Y (neuroligin 4 Y-linked): involved in, IMP PMID:18628683
- NRXN1 (neurexin 1): involved in, IMP PMID:17034946; IMP PMID:18057082; IMP PMID:19896112; IEA
- NRXN2 (neurexin 2): involved in, IMP PMID:21424692; IEA
- NRXN3 (neurexin 3): involved in, IGI with NRXN3 PMID:22209245; IEA
- NTSR1 (neurotensin receptor 1): involved in, IEA
- SHANK1 (SH3 and multiple ankyrin repeat domains 1): involved in, IMP PMID:22503632; IEA
- SHANK2 (SH3 and multiple ankyrin repeat domains 2): involved in, IMP PMID:20473310; IEA
- SHANK3 (SH3 and multiple ankyrin repeat domains 3): involved in, IMP PMID:17173049; IMP PMID:21378602; IEA; ISS PMID:21167025
- SRPX2 (sushi repeat containing protein X-linked 2): involved in, IEA

Further genes annotated to more specific terms (3):
DCANP1, NEUROG1, TIFAB

GO term: vocalization behavior
The behavior in which an organism produces sounds by a mechanism involving its respiratory system.
Identifier: GO:0071625
Synonyms: vocalisation behaviour
Parent terms: is a behavior
Child terms with annotated genes: learned vocalization behavior (3)
